# Retroviridae Infections

Organism: Homo sapiens
Source: Rat Genome Database disease ontology annotations
Evidence codes: IDA direct assay; ISO sequence orthology

Virus diseases caused by the RETROVIRIDAE.

Genes annotated directly (5):
- AICDA (activation induced cytidine deaminase): exacerbates, ISO PMID:16782033 | treatment, ISO PMID:25378499
- ATM (ATM serine/threonine kinase): ameliorates, ISO PMID:15661267
- BST2 (bone marrow stromal cell antigen 2): ISO PMID:22284121; ISO PMID:24872193 | disease progression, IDA PMID:28381565
- CD274 (CD274 molecule): treatment, ISO PMID:24187568
- IL10 (interleukin 10): ISO PMID:11369878

Further genes annotated to more specific terms (218):
ABCB1, ABCE1, ADIPOQ, ADRB2, ADRB3, AGTR1, AGTR2, ALB, ALYREF, APH1B, APOA1, APOBEC3H, APP, ARAP3, ARHGAP4, ARHGAP44, ARHGDIA, ARHGDIB, BACE1, BAG3, BAX, BCL2, BIRC2, BIRC3, C3,
CCL11, CCL2, CCL3, CCL3L1, CCL4, CCL4L2, CCL5, CCR2, CCR3, CCR5, CCT3, CCT5, CCT7, CD163, CD209, CD28, CD4, CD40, CD40LG, CD68, CD8A, CDC42, CDK5, CDKN1A, CLEC4M,
CLIC1, COPS6, CR2, CRP, CTLA4, CX3CR1, CXCL10, CXCL12, CXCL8, CXCR1, CYP2B6, DDX1, DDX3X, DNAJC7, EGF, EIF3B, EIF4A1, EIF4EBP1, EIF6, EMG1, EPHB2, EPO, ERCC2, FAS, FCER2,
FCGR3A, FOXP3, GADD45A, GC, GRPEL1, GTF3A, HDGF, HLA-A, HLA-B, HLA-C, HLA-DQA1, HLA-DQB1, HLA-DRA, HLA-DRB1, HNRNPA1, HP, HSP90AA1, HSP90AB1, HSPA9, HSPB1, HSPD1, HSPH1, IDO1, IFNA1, IFNG,
IFNL1, IFNL4, IGF2, IL15, IL17D, IL18, IL1A, IL1B, IL2, IL21, IL21R, IL27, IL2RA, IL32, IL6, ILF2, INSR, IPO7, IRAK1, IRS1, KIR2DL1, KIR2DS4, KIR3DL1, KIR3DS1, KLRK1,
KMT2E, KPNB1, LCK, LEPR, LMNA, LYN, MAP2, MAZ, MBL2, MDM2, MFN1, MIR150, MIR190B, MKI67, MMP1, MMP2, MTOR, MYH9, NCR1, NCR3, NEFL, NEFM, NFKB1, NFKBIA, NOTCH4,
NPHS1, NPY, NUP88, NUTF2, ODC1, OGG1, OLIG2, OPRM1, PDCD1, PDGFB, PLA2G2A, PLAUR, POMC, PPIA, PPIB, PRF1, PRPF8, PSMA4, PSMA5, PSMA6, PSMB10, PSMB4, PSMC3, PSMC5, PSMD13,
PSMD3, PSMD6, PSMD8, PSME1, PSME2, PSME3, PSME4, PTCH1, RAB11B, RAB32, RAN, RANBP1, RHOB, RNASEL, SELP, SERPINA1, SF3A3, SFPQ, SIGMAR1, SIRT1, SLC11A1, SLC6A4, SNRPD3, SOCS1, SOCS3,
SRF, SRSF1, SRSF9, STING1, TAF9, TLR3, TNF, TNFRSF18, TNFRSF1A, TNFRSF1B, TNFRSF8, TREM1, TRIM5, U2AF1, VDR, YY1, ZEB1, ZMPSTE24

Identifier: DOID:9006644
Synonyms: Retroviridae Infection; Retrovirus Infection; Retrovirus Infections
Parent terms: is a RNA Virus Infections
Child terms with annotated genes: Deltaretrovirus Infections (15); Avian Sarcoma (1); Lentivirus Infections (211); Murine Acquired Immunodeficiency Syndrome (6)
